Castellaniella defragrans 65Phen: curated Gene Ontology annotations
Source: UniProt-GOA
Evidence codes: IDA direct assay; TAS traceable author statement

NAD binding (molecular function, GO:0051287)
- geoB (Geranial dehydrogenase): enables, IDA PMID:22286981
- geoA (Geraniol dehydrogenase): enables, IDA PMID:22286981

alcohol dehydrogenase (NAD+) activity (molecular function, GO:0004022)
- geoA: enables, IDA PMID:22286981

geranial dehydrogenase (NAD+) activity (molecular function, GO:0034832)
- geoB: enables, IDA PMID:22286981

hydro-lyase activity (molecular function, GO:0016836)
- ldi (Linalool dehydratase/isomerase): enables, IDA PMID:20663876

intramolecular hydroxytransferase activity (molecular function, GO:0050486)
- ldi: enables, IDA PMID:20663876

perillyl-alcohol dehydrogenase (NAD+) activity (molecular function, GO:0018457)
- geoA: enables, IDA PMID:22286981

protein homodimerization activity (molecular function, GO:0042803)
- geoA: enables, IDA PMID:22286981

monoterpene catabolic process (biological process, GO:0043694)
- geoB: involved in, TAS PMID:22286981
- ldi: involved in, IDA PMID:20663876
- geoA: involved in, TAS PMID:22286981

monoterpenoid metabolic process (biological process, GO:0016098)
- geoB: involved in, IDA PMID:22286981
- ldi: involved in, IDA PMID:20663876
- geoA: involved in, IDA PMID:22286981
